caffeoylquinic acid
Homo sapiens, Harmonizome dataset CTD Gene-Chemical Interactions

Link: http://ctdbase.org/detail.go?type=chem&acc=C472707
Set type: chemical
Association: gene-chemical associations by manual literature curation
Measurement: association by literature curation

Genes (8):
MAPK8, MAPK1, HMOX1, MAPK9, AKT1, MAPK3, NFE2L2, CASP3
